GO term: ligase activity, forming carbon-nitrogen bonds
Species: Canis lupus familiaris
Database: Gene Ontology annotations
Description: Catalysis of the joining of two molecules, or two groups within a single molecule, via a carbon-nitrogen bond, with the concomitant hydrolysis of the diphosphate bond in ATP or a similar triphosphate.
Identifier: GO:0016879
Parent terms: is a ligase activity
Child terms with annotated genes: CTP synthase activity (2); GMP synthase activity (1); adenylosuccinate synthase activity (2); argininosuccinate synthase activity (1); biotin carboxylase activity (5); biotin--[biotin carboxyl-carrier protein] ligase activity (1); carbamoyl-phosphate synthase (ammonia) activity (2); formate-tetrahydrofolate ligase activity (2); nicotinate phosphoribosyltransferase activity (1); phosphoribosylamine-glycine ligase activity (1); acid-ammonia (or amide) ligase activity (2); acid-amino acid ligase activity (22); cyclo-ligase activity (2); carbon-nitrogen ligase activity, with glutamine as amido-N-donor (9); N-acetyl-L-aspartate-L-glutamate ligase activity (3); citrate-L-glutamate ligase activity (2)
Aspect: molecular function
Evidence codes: IEA electronic annotation

Genes annotated directly (3):
- LOC119869240 (beta-citrylglutamate synthase B-like): enables, IEA
- RIMKLA (ribosomal modification protein rimK like family member A): enables, IEA
- RIMKLB (ribosomal modification protein rimK like family member B): enables, IEA

Further genes annotated to more specific terms (49):
ACACA, ACACB, ADSS1, ADSS2, ASNS, ASS1, CAD, CARNS1, CPS1, CTPS1, CTPS2, DPH6, FPGS, GART, GATB, GATC, GCLC, GCLM, GHDC, GLUL, GMPS, GSS, HLCS, LOC479047, MCCC1,
MTHFD1, MTHFD1L, MTHFS, NADSYN1, NAPRT, PAICS, PC, PCCA, PFAS, PPCS, QRSL1, TPGS1, TTL, TTLL1, TTLL10, TTLL11, TTLL2, TTLL3, TTLL4, TTLL5, TTLL6, TTLL7, TTLL8, TTLL9
